# pelvic ganglion TH neuron, peripheral nervous system

Organism: Homo sapiens
Source: Human Reference Atlas ASCT+B tables
Organ: peripheral nervous system
References: Takenaka (2005) http://dx.doi.org/10.1016/j.eururo.2005.02.010; http://dx.doi.org/10.1016/j.eururo.2005.02.010; Muraoka (2018) http://dx.doi.org/10.1186/s12894-018-0369-9; http://dx.doi.org/10.1186/s12894-018-0369-9; Alsaid (2009) http://dx.doi.org/10.1111/j.1469-7580.2009.01071.x

Protein markers (1):
- TH (tyrosine hydroxylase)

Located in: pelvic ganglion
